GO term: exoribonuclease II activity
Species: Schizosaccharomyces pombe
Database: Gene Ontology annotations
Description: Catalysis of the reaction: RNA + H2O = 5'-phosphomononucleotides. Cleaves RNA in the 3' to 5' direction.
Identifier: GO:0008859
Synonyms: RNase II activity
Parent terms: is a 3'-5'-RNA exonuclease activity
Aspect: molecular function
Evidence codes: IEA electronic annotation; ISO sequence orthology

Genes annotated directly (1):
- rpm1 (3' ssRNA-specific 3'-to-5' exonuclease): enables, IEA; ISO
